Organism: Homo sapiens
Source: Harmonizome dataset GO Molecular Function Annotations
Set type: molecular function
Association: gene-molecular function associations from curated gene annotations
Measurement: association by literature curation

Genes (29):
- SLC22A14 (solute carrier family 22 member 14)
- SLC22A3 (solute carrier family 22 member 3)
- SLC22A4 (solute carrier family 22 member 4)
- SLC25A17 (solute carrier family 25 member 17)
- SLC44A2 (solute carrier family 44 member 2 (CTL2 blood group))
- RHBG (Rh family B glycoprotein)
- RHAG (Rh associated glycoprotein)
- SLC6A3 (solute carrier family 6 member 3)
- SLC22A2 (solute carrier family 22 member 2)
- SLC22A16 (solute carrier family 22 member 16)
- SLC7A8 (solute carrier family 7 member 8)
- RHCG (Rh family C glycoprotein)
- AQP1 (aquaporin 1 (Colton blood group))
- SLC22A1 (solute carrier family 22 member 1)
- SLC22A13 (solute carrier family 22 member 13)
- SLC5A7 (solute carrier family 5 member 7)
- SLC22A5 (solute carrier family 22 member 5)
- SLC25A42 (solute carrier family 25 member 42)
- SLC44A1 (solute carrier family 44 member 1)
- RHCE (Rh blood group CcEe antigens)
- SLC18A2 (solute carrier family 18 member A2)
- SLC6A4 (solute carrier family 6 member 4)
- SLC18A3 (solute carrier family 18 member A3)
- SLC12A2 (solute carrier family 12 member 2)
- SLC25A29 (solute carrier family 25 member 29)
- RHD (Rh blood group D antigen)
- SLC22A8 (solute carrier family 22 member 8)
- OAZ3 (ornithine decarboxylase antizyme 3)
- AZIN2 (antizyme inhibitor 2)

Gene set: organic cation transmembrane transporter activity
Catalysis of the transfer of organic cations from one side of a membrane to the other. Organic cations are atoms or small molecules with a positive charge that contain carbon in covalent linkage. (Gene Ontology, GO_0015101)
Link: http://amigo.geneontology.org/amigo/term/GO:0015101
